# Klippel-Trenaunay syndrome

Organism: Rattus norvegicus
Source: Rat Genome Database disease ontology annotations
Evidence codes: ISO sequence orthology

A syndrome that is characterized by large cutaneous hemangiomata with hypertrophy of the related bones and soft tissues.

Genes annotated directly (2):
- Gnaq (G protein subunit alpha q): ISO from ClinVar PMID:23656586
- Pik3ca (phosphatidylinositol-4,5-bisphosphate 3-kinase, catalytic subunit alpha): ISO from ClinVar PMID:15016963

Identifier: DOID:2926
Synonyms: ANGIOOSTEOHYPERTROPHIC SYNDROME; Angio Osteohypertrophy Syndrome; Angioosteohypertrophy Syndrome; Angioosteohypertrophy Syndromes; angio-osteohypertrophy syndromes; Congenital Dysplastic Angiopathies
Parent terms: is a syndrome; is a Angiomatosis
